sodium ion binding
Mus musculus, Gene Ontology annotations

Binding to a sodium ion (Na+).

Identifier: GO:0031402
Synonyms: Na+ ion binding
Parent terms: is a alkali metal ion binding
Aspect: molecular function
Evidence codes: IDA direct assay; IEA electronic annotation; ISO sequence orthology; ISS sequence or structural similarity

Genes annotated directly (5):
- Amelx (amelogenin, X-linked): enables, IDA PMID:19086270; IDA PMID:20304108
- Atp1a1 (ATPase, Na+/K+ transporting, alpha 1 polypeptide): enables, ISO
- Capn3 (calpain 3): enables, IDA PMID:20460380
- Scn8a (sodium channel, voltage-gated, type VIII, alpha): enables, ISS; ISO
- Slc6a4 (solute carrier family 6 (neurotransmitter transporter, serotonin), member 4): enables, ISS; IEA; ISO

Genes annotated directly: enables, IEA; ISO (4):
Slc34a2 Atp1a2 Pdxk Tdg

Complexes and other annotated entities (1):
- Amiloride-sensitive sodium channel complex, alpha-beta-gamma: enables, IDA PMID:15096495
